Disease: Charcot-Marie-Tooth disease type 4J
Species: Drosophila melanogaster
Database: Alliance of Genome Resources disease annotations
Description: A Charcot-Marie-Tooth disease type 4 that has material basis in compound heterozygous mutations in the FIG4 gene on chromosome 6q21.
Identifier: DOID:0110184
Synonyms: autosomal recessive Charcot-Marie-Tooth disease type 4J; Charcot-Marie-Tooth disease, demyelinating, type 4J; CMT4J
Parent terms: is a Charcot-Marie-Tooth disease type 4; is a autosomal recessive disease
Evidence codes: IEA electronic annotation

Associated genes (1):
- FIG4 (FIG4 phosphoinositide 5-phosphatase): implicated, CEC (P{KK102943}unspecified) PMID:31704059 | implicated via orthology, IEA based on FIG4 (Hsa), FIG4 (Sce), Fig4 (Mmu)
